GO term: GPI anchor metabolic process
Species: Dictyostelium discoideum
Database: Gene Ontology annotations
Description: The chemical reactions and pathways involving glycosylphosphatidylinositol anchors, molecular mechanisms for attaching membrane proteins to the lipid bilayer of cell membranes. Structurally they consist of a molecule of phosphatidylinositol to which is linked, via the C-6 hydroxyl of the inositol, a carbohydrate chain. This chain is in turn linked to the protein through an ethanolamine phosphate group, the amino group of which is in amide linkage with the C-terminal carboxyl of the protein chain, the phosphate group being esterified to the C-6 hydroxyl of the terminal mannose of the core carbohydrate chain.
Identifier: GO:0006505
Synonyms: glycosylphosphatidylinositol metabolic process; glycosylphosphatidylinositol metabolism; GPI anchor metabolism
Parent terms: is a glycerophospholipid metabolic process; is a glycolipid metabolic process
Child terms with annotated genes: GPI anchor biosynthetic process (26)
Aspect: biological process
Evidence codes: IEA electronic annotation

Genes annotated directly (1):
- pigW (phosphatidylinositol glycan, class W): involved in, IEA

Further genes annotated to more specific terms (25):
- DDB_G0282011 (GPI transamidase subunit PIG-U family protein)
- pigF (phosphatidylinositol glycan, class F)
- DDB_G0276251 (transmembrane protein)
- pigL (phosphatidylinositol glycan, class L)
- DDB_G0279279 (hypothetical protein)
- DDB_G0269560 (hypothetical protein)
- pigB (dolichyl-phosphate-mannose alpha-1,6-mannosyltransferase)
- pigO (phosphatidylinositol glycan, class O)
- pigQ (phosphatidylinositol N-acetylglucosaminyltransferase subunit Q)
- smp3 (hypothetical protein)
- pigK (phosphatidylinositol glycan, class K)
- pigS (phosphatidylinositol glycan, class S)
- DDB_G0290221 (hypothetical protein)
- pigA (GlcNAc transferase)
- DDB_G0272006 (hypothetical protein)
- pspA (cell surface glycoprotein PsA precursor)
- DDB_G0275039 (hypothetical protein)
- pigX (phosphatidylinositol glycan, class X)
- DDB_G0280891 (phosphatidylinositol glycan, class V)
- DDB_G0288293 (transmembrane protein)
- dgtB (dolichol-phosphate-mannose synthase)
- pigN (phosphatidylinositol glycan, class N)
- pigC (GlcNAc transferase)
- pigM (DXD motif-containing protein)
- pigH (phosphatidylinositol glycan, class H)
